# toxocariasis

Organism: Mus musculus
Source: Rat Genome Database disease ontology annotations
Evidence codes: IEP expression pattern; ISO sequence orthology

A parasitic helminthiasis infectious disease that involves zoonotic infection of humans by the larvae of Toxocara canis or Toxocara cati. The larvae invade multiple tissues like liver, heart, lungs, brain, muscle and eyes causing various symptoms including fever, anorexia, weight loss, cough, wheezing, rashes, hepatosplenomegaly, hypereosinophilia and ophthalmologic lesions.

Genes annotated directly (2):
- Olig2 (oligodendrocyte transcription factor 2): IEP PMID:25773181
- Il4 (interleukin 4): treatment, ISO PMID:26732352

Further genes annotated to more specific terms (1):
Ccl11

Identifier: DOID:9790
Synonyms: infection by toxascaris; toxocara infection; toxocariases; visceral larva migrans; visceral larva migrans syndrome
Parent terms: is a heart disease; is a liver disease; is a eye disease; is a muscle tissue disease; is a lung disease; is a Ascaridida Infections; is a Larva Migrans; is a Animal Helminthiasis; is a brain disease
Child terms with annotated genes: Toxocara Canis Infection (Canine Roundworms) (1)
